GABA-ergic synapse
Mus musculus, Gene Ontology annotations

A synapse that uses GABA as a neurotransmitter. These synapses are typically inhibitory.

Identifier: GO:0098982
Parent terms: is a synapse
Aspect: cellular component
Evidence codes: EXP inferred from experiment; IBA biological aspect of ancestor; IDA direct assay; IEA electronic annotation; IEP expression pattern; IGI genetic interaction; IMP mutant phenotype; ISO sequence orthology; NAS non-traceable author statement

Genes annotated directly (108):
- Rims1 (regulating synaptic membrane exocytosis 1): is active in, IDA (part of hippocampal formation) PMID:21262469; IMP (part of hippocampal formation) PMID:21262469; IDA (part of hippocampal formation) PMID:22753485; IMP (part of hippocampal formation) PMID:22753485; 2 more
- Erc2 (ELKS/RAB6-interacting/CAST family member 2): is active in, IDA (part of hippocampal formation) PMID:19874790; IMP (part of hippocampal formation) PMID:19874790; IDA (part of hippocampal formation) PMID:25209271; IMP (part of hippocampal formation) PMID:25209271
- Gabrg3 (gamma-aminobutyric acid type A receptor, subunit gamma 3): is active in, IDA (part of cerebral cortex) PMID:10536013; IDA (part of dorsal plus ventral thalamus) PMID:10536013; IMP (part of cerebral cortex) PMID:10536013
- Npy5r (neuropeptide Y receptor Y5): is active in, EXP (part of cerebellum) PMID:22190627; IDA (part of cerebellum) PMID:22190627
- Pak1 (p21 (RAC1) activated kinase 1): is active in, EXP (part of hippocampal formation) PMID:27296803; IDA (part of hippocampal formation) PMID:27296803; IEP (part of hippocampal formation) PMID:27296803; IMP (part of hippocampal formation) PMID:27296803
- Fus (fused in sarcoma): is active in, IDA (part of cerebral cortex) PMID:34021139; IDA (part of hippocampal formation) PMID:34021139
- Insyn2a (inhibitory synaptic factor 2A): is active in, IDA (part of hippocampal formation) PMID:27609886; IMP (part of hippocampal formation) PMID:27609886
- Lrrtm4 (leucine rich repeat transmembrane neuronal 4): is active in, IDA (part of retina) PMID:31974009
- Trpv1 (transient receptor potential cation channel, subfamily V, member 1): is active in, IDA (part of hippocampal formation) PMID:25775089; IMP (part of hippocampal formation) PMID:25775089
- Arhgef9 (CDC42 guanine nucleotide exchange factor 9): is active in, IDA (part of brain) PMID:17690689; IMP (part of brain) PMID:17690689; IBA; ISO | located in, IEA
- Cspg5 (chondroitin sulfate proteoglycan 5): is active in, IDA (part of midbrain) PMID:15848802; IMP (part of midbrain) PMID:15848802
- Nrg1 (neuregulin 1): is active in, IDA (part of neocortex) PMID:20393464; IMP (part of neocortex) PMID:20393464
- Praf2 (PRA1 domain family 2): is active in, IDA (part of ventral tegmental area) PMID:26645984
- Mkln1 (muskelin 1, intracellular mediator containing kelch motifs): is active in, IDA (part of hippocampal formation) PMID:21482357; IEP (part of hippocampal formation) PMID:21482357; IMP (part of hippocampal formation) PMID:21482357
- Gabrr1 (gamma-aminobutyric acid type A receptor subunit rho 1): is active in, IDA (part of retina) PMID:12019334; IMP (part of retina) PMID:12019334; IBA
- Grid1 (glutamate receptor, ionotropic, delta 1): is active in, IDA (part of neocortex) PMID:31704028
- Slitrk1 (SLIT and NTRK-like family, member 1): is active in, IBA; ISO; IEA
- Nlgn2 (neuroligin 2): is active in, IDA (part of hippocampal formation) PMID:15620359; IMP (part of hippocampal formation) PMID:15620359; IDA (part of brainstem) PMID:19755106; IDA (part of hippocampal formation) PMID:19755106; 4 more | located in, IDA PMID:29107521
- Camk4 (calcium/calmodulin-dependent protein kinase IV): is active in, IDA (part of cerebellum) PMID:10964952; IEP (part of cerebellum) PMID:10964952; IMP (part of cerebellum) PMID:10964952
- Cnr1 (cannabinoid receptor 1): is active in, IDA (part of hippocampal formation) PMID:11516401; IMP (part of hippocampal formation) PMID:11516401; IDA (part of hippocampal formation) PMID:27828947; IMP (part of hippocampal formation) PMID:27828947
- Plcb1 (phospholipase C, beta 1): is active in, IDA (part of hippocampal formation) PMID:15664177; IMP (part of hippocampal formation) PMID:15664177
- Fgf7 (fibroblast growth factor 7): is active in, IDA (part of hippocampal formation) PMID:20505669; IMP (part of hippocampal formation) PMID:20505669
- Gphn (gephyrin): is active in, IDA (part of spinal cord) PMID:10531433; IDA (part of hippocampal formation) PMID:10531433; IMP (part of spinal cord) PMID:10531433; IMP (part of hippocampal formation) PMID:10531433; 1 more | located in, IDA PMID:29107521; ISO
- Lamp5 (lysosomal-associated membrane protein family, member 5): is active in, IDA (part of globus pallidus) PMID:27272053; IDA (part of olfactory bulb) PMID:27272053; IDA (part of striatum) PMID:27272053; IMP (part of striatum) PMID:27272053
- Erc1 (ELKS/RAB6-interacting/CAST family member 1): is active in, IDA (part of hippocampal formation) PMID:25209271; IMP (part of hippocampal formation) PMID:25209271
- Dtnb (dystrobrevin, beta): is active in, IDA (part of hippocampal formation) PMID:35098363
- Cxadr (coxsackie virus and adenovirus receptor): is active in, IDA (part of hippocampal formation) PMID:27629708; IEP (part of hippocampal formation) PMID:27629708
- Gad1 (glutamate decarboxylase 1): is active in, IDA (part of amygdala) PMID:21584649; IMP (part of amygdala) PMID:21584649
- Gabra2 (gamma-aminobutyric acid type A receptor subunit alpha 2): is active in, IDA (part of hippocampal formation) PMID:14627650; IDA (part of amygdala) PMID:22666188; ISO
- Drd1 (dopamine receptor D1): is active in, IDA (part of striatum) PMID:27035941
- Efna5 (ephrin A5): is active in, IDA (part of cerebral cortex) PMID:22275477; IEP (part of cerebral cortex) PMID:22275477; IMP (part of cerebral cortex) PMID:22275477
- Bsn (bassoon): is active in, IDA (part of brain) PMID:26793095; IMP (part of brain) PMID:26793095; IBA; ISO
- Nrxn3 (neurexin III): is active in, IDA (part of olfactory bulb) PMID:26030848; IMP (part of olfactory bulb) PMID:26030848; IDA (part of hippocampal formation) PMID:35550065; IMP (part of hippocampal formation) PMID:35550065
- Epha3 (Eph receptor A3): is active in, IDA (part of cerebral cortex) PMID:22275477; IMP (part of cerebral cortex) PMID:22275477
- Gabrr2 (gamma-aminobutyric acid type A receptor subunit rho 2): is active in, IBA; ISO; IEA
- Kif5c (kinesin family member 5C): is active in, IEA
- Oprm1 (opioid receptor, mu 1): is active in, EXP (part of hippocampal formation) PMID:31818459; IDA (part of hippocampal formation) PMID:31818459; IMP (part of hippocampal formation) PMID:31818459
- Sst (somatostatin): is active in, EXP (part of hippocampal formation) PMID:32049026; IDA (part of hippocampal formation) PMID:32049026; IMP (part of hippocampal formation) PMID:32049026
- Kcnd2 (potassium voltage-gated channel, Shal-related family, member 2): is active in, IDA (part of cerebral cortex) PMID:17122053 | located in, IEA
- Gucy1a1 (guanylate cyclase 1, soluble, alpha 1): is active in, IDA (part of neocortex) PMID:28782641; IMP (part of neocortex) PMID:28782641
- L1cam (L1 cell adhesion molecule): is active in, IDA (part of neocortex) PMID:30846310; IMP (part of neocortex) PMID:30846310
- Syt7 (synaptotagmin VII): is active in, IDA (part of hippocampal formation) PMID:24267651; IMP (part of hippocampal formation) PMID:24267651
- Cit (citron): located in, ISO
- Cacna2d3 (calcium channel, voltage-dependent, alpha2/delta subunit 3): is active in, IDA (part of striatum) PMID:30683685; IMP (part of striatum) PMID:30683685
- Ctbp1 (C-terminal binding protein 1): is active in, IDA (part of cerebellum) PMID:22745816
- Gabrb2 (gamma-aminobutyric acid type A receptor subunit beta 2): is active in, IDA (part of cerebellum) PMID:26179122; IMP (part of cerebellum) PMID:26179122; IDA (part of dorsal plus ventral thalamus) PMID:26297893; IBA; 1 more | located in, IEA
- Dag1 (dystroglycan 1): is active in, IDA (part of neocortex) PMID:27707967; IDA (part of hippocampal formation) PMID:27707967; IMP (part of neocortex) PMID:27707967; IMP (part of hippocampal formation) PMID:27707967
- Glra2 (glycine receptor, alpha 2 subunit): is active in, IDA PMID:15329889
- Lrfn4 (leucine rich repeat and fibronectin type III domain containing 4): is active in, IDA (part of hippocampal formation) PMID:20410109; IMP (part of hippocampal formation) PMID:20410109
- Slitrk3 (SLIT and NTRK-like family, member 3): is active in, IDA (part of hippocampal formation) PMID:22286174; IMP (part of hippocampal formation) PMID:22286174; IBA; IEA; 1 more | located in, IDA PMID:29107521
- Acan (aggrecan): is active in, IDA (part of hippocampal formation) PMID:27615741
- Gabra3 (gamma-aminobutyric acid type A receptor subunit alpha 3): is active in, EXP (part of amygdala) PMID:22666188; IDA (part of amygdala) PMID:22666188; ISO
- Drd2 (dopamine receptor D2): is active in, IDA (part of striatum) PMID:27035941; ISO; IEA | located in, IEA
- Gabrb1 (gamma-aminobutyric acid type A receptor subunit beta 1): is active in, EXP (part of hippocampal formation) PMID:11498050; IDA (part of hippocampal formation) PMID:11498050; IMP (part of hippocampal formation) PMID:11498050; IBA; 2 more | located in, IEA
- Slc4a10 (solute carrier family 4, sodium bicarbonate cotransporter-like, member 10): located in, IDA PMID:37459438
- Cnrip1 (cannabinoid receptor interacting protein 1): is active in, IDA (part of hippocampal formation) PMID:25772509
- Kcnd3 (potassium voltage-gated channel, Shal-related family, member 3): is active in, IDA (part of cerebral cortex) PMID:17122053 | located in, IEA
- Kctd12b (potassium channel tetramerisation domain containing 12b): is active in, IDA (part of hippocampal formation) PMID:20400944; IMP (part of hippocampal formation) PMID:20400944
- Cntnap4 (contactin associated protein-like 4): is active in, IDA (part of cerebral cortex) PMID:24870235; IEP (part of cerebral cortex) PMID:24870235; IMP (part of cerebral cortex) PMID:24870235
- Rims2 (regulating synaptic membrane exocytosis 2): is active in, IDA (part of hippocampal formation) PMID:21262469; IMP (part of hippocampal formation) PMID:21262469; IDA (part of hippocampal formation) PMID:22753485; IMP (part of hippocampal formation) PMID:22753485
- Sv2a (synaptic vesicle glycoprotein 2a): is active in, IDA (part of neocortex) PMID:19176798; IMP (part of neocortex) PMID:19176798
- Ctbp2 (C-terminal binding protein 2): is active in, IDA (part of cerebellum) PMID:22745816
- Sumo2 (small ubiquitin-like modifier 2): is active in, IDA (part of hippocampal formation) PMID:37009224; IEP (part of hippocampal formation) PMID:37009224
- Cbln4 (cerebellin 4 precursor protein): located in, IDA PMID:25534236
- Ptpro (protein tyrosine phosphatase receptor type O): is active in, IDA (part of hippocampal formation) PMID:28871037; IMP (part of hippocampal formation) PMID:28871037; IBA
- Igsf9b (immunoglobulin superfamily, member 9B): is active in, IDA (part of hippocampal formation) PMID:23751499; IMP (part of hippocampal formation) PMID:23751499; ISO | located in, IEA
- Slc6a6 (solute carrier family 6 (neurotransmitter transporter, taurine), member 6): is active in, IDA (part of hippocampal formation) PMID:12824447; IMP (part of hippocampal formation) PMID:12824447; IDA (part of striatum) PMID:17962336; IMP (part of striatum) PMID:17962336
- Abhd6 (abhydrolase domain containing 6): is active in, IDA (part of neocortex) PMID:20657592
- Fgf22 (fibroblast growth factor 22): is active in, IDA (part of hippocampal formation) PMID:20505669; IMP (part of hippocampal formation) PMID:20505669
- Gabbr1 (gamma-aminobutyric acid type B receptor subunit 1): is active in, EXP (part of hippocampal formation) PMID:11498050; IDA (part of hippocampal formation) PMID:11498050; IMP (part of hippocampal formation) PMID:11498050; ISO; 1 more
- Calb1 (calbindin 1): is active in, IDA (part of neocortex) PMID:12691666; IMP (part of neocortex) PMID:12691666
- Kctd12 (potassium channel tetramerisation domain containing 12): is active in, IDA (part of hippocampal formation) PMID:20400944; IMP (part of hippocampal formation) PMID:20400944
- Gabra1 (gamma-aminobutyric acid type A receptor subunit alpha 1): is active in, EXP (part of hippocampal formation) PMID:12466441; IDA (part of hippocampal formation) PMID:12466441; IMP (part of hippocampal formation) PMID:12466441; ISO
- Gabrb3 (GABRB3, gamma-aminobutyric acid type A receptor subunit beta 3): is active in, IDA (part of cerebral cortex) PMID:12522165; IMP (part of cerebral cortex) PMID:12522165; IBA; ISO | located in, IEA
- Npy (neuropeptide Y): is active in, EXP (part of cerebellum) PMID:22190627; IDA (part of cerebellum) PMID:22190627
- Cacna2d2 (calcium channel, voltage-dependent, alpha 2/delta subunit 2): is active in, IDA (part of hippocampal formation) PMID:30683685; IDA (part of striatum) PMID:30683685; IMP (part of hippocampal formation) PMID:30683685; IMP (part of striatum) PMID:30683685
- Cntn5 (contactin 5): is active in, IDA (part of spinal cord) PMID:24411736; IMP (part of spinal cord) PMID:24411736
- Nrxn1 (neurexin I): is active in, IDA (part of hippocampal formation) PMID:15620359; IMP (part of hippocampal formation) PMID:15620359 | located in, NAS PMID:16846852
- Dmd (dystrophin, muscular dystrophy): is active in, IDA (part of hippocampal formation) PMID:35098363; IMP (part of hippocampal formation) PMID:35098363
- Gnao1 (guanine nucleotide binding protein, alpha O): is active in, IDA (part of cerebellum) PMID:34248508
- Iqsec3 (IQ motif and Sec7 domain 3): is active in, IDA (part of cerebellum) PMID:21198641; IDA (part of hippocampal formation) PMID:21198641; ISO | located in, IEA
- Gabrr3 (gamma-aminobutyric acid type A receptor subunit rho 3): is active in, IDA (part of striatum) PMID:29196217
- Ap3m2 (adaptor-related protein complex 3, mu 2 subunit): is active in, IDA (part of hippocampal formation) PMID:15492041; IMP (part of hippocampal formation) PMID:15492041
- Ncan (neurocan): is active in, IDA (part of cerebral cortex) PMID:29670169; IDA (part of neocortex) PMID:29670169
- Gabarap (gamma-aminobutyric acid receptor associated protein): is active in, EXP (part of cerebral cortex) PMID:33436612; IDA (part of cerebral cortex) PMID:33436612; IMP (part of cerebral cortex) PMID:33436612; ISO
- Erbb4 (erb-b2 receptor tyrosine kinase 4): is active in, IDA (part of neocortex) PMID:20393464; IDA (part of hippocampal formation) PMID:20393464; IMP (part of neocortex) PMID:20393464
- Mdga2 (MAM domain containing glycosylphosphatidylinositol anchor 2): is active in, IDA (part of hippocampal formation) PMID:27608760; IMP (part of hippocampal formation) PMID:27608760
- Glrb (glycine receptor, beta subunit): located in, IDA (part of hippocampal neuron; part of dendrite) PMID:19723286
- Cacna2d1 (calcium channel, voltage-dependent, alpha2/delta subunit 1): is active in, IDA (part of striatum) PMID:30683685; IMP (part of striatum) PMID:30683685
- Nr3c2 (nuclear receptor subfamily 3, group C, member 2): is active in, EXP (part of hippocampal formation) PMID:18547242; IDA (part of hippocampal formation) PMID:18547242
- Lhfpl4 (lipoma HMGIC fusion partner-like protein 4): is active in, IDA (part of hippocampal formation) PMID:28279354; IEP (part of hippocampal formation) PMID:28279354; IMP (part of hippocampal formation) PMID:28279354
- Clstn3 (calsyntenin 3): is active in, IDA (part of neocortex) PMID:24613359; IDA (part of hippocampal formation) PMID:24613359; IMP (part of neocortex) PMID:24613359; IMP (part of hippocampal formation) PMID:24613359
- Nxph4 (neurexophilin 4): is active in, IDA (part of cerebral cortex) PMID:31524598; IMP (part of cerebral cortex) PMID:31524598; IBA
- Atr (ataxia telangiectasia and Rad3 related): is active in, IDA (part of cerebral cortex) PMID:29279380
- Gabrg2 (gamma-aminobutyric acid type A receptor, subunit gamma 2): is active in, IDA (part of cerebral cortex) PMID:15659595; IMP (part of cerebral cortex) PMID:15659595; ISO
- Glra3 (glycine receptor, alpha 3 subunit): located in, IGI with Glrb (part of hippocampal neuron; part of dendrite) PMID:19723286
- Pik3c3 (phosphatidylinositol 3-kinase catalytic subunit type 3): is active in, IDA (part of hippocampal formation) PMID:35318705; IMP (part of hippocampal formation) PMID:35318705
- Sema4d (sema domain, immunoglobulin domain (Ig), transmembrane domain (TM) and short cytoplasmic domain, (semaphorin) 4D): is active in, IDA (part of hippocampal formation) PMID:24036351; IMP (part of hippocampal formation) PMID:24036351
- Grip1 (glutamate receptor interacting protein 1): located in, ISO
- Nxph1 (neurexophilin 1): is active in, IDA (part of dorsal plus ventral thalamus) PMID:24639499; IMP (part of dorsal plus ventral thalamus) PMID:24639499; IBA
- Lrfn5 (leucine rich repeat and fibronectin type III domain containing 5): is active in, IDA (part of hippocampal formation) PMID:20410109; IMP (part of hippocampal formation) PMID:20410109; IBA
- Insyn1 (inhibitory synaptic factor 1): is active in, IDA (part of hippocampal formation) PMID:27609886; IMP (part of hippocampal formation) PMID:27609886
- Pcdh17 (protocadherin 17): is active in, IDA (part of globus pallidus) PMID:23684785; IEP (part of globus pallidus) PMID:23684785; IMP (part of globus pallidus) PMID:23684785
- Gabrd (gamma-aminobutyric acid (GABA) A receptor, subunit delta): is active in, IDA (part of hippocampal formation) PMID:14627650; IMP (part of hippocampal formation) PMID:14627650; IBA; ISO; 1 more | located in, IEA
- Slc6a1 (solute carrier family 6 (neurotransmitter transporter, GABA), member 1): is active in, IDA (part of hippocampal formation) PMID:12815026; IMP (part of hippocampal formation) PMID:12815026; ISO
- Baiap3 (BAI1-associated protein 3): is active in, IDA (part of hippocampal formation) PMID:23698091; IMP (part of hippocampal formation) PMID:23698091
- Sema7a (sema domain, immunoglobulin domain (Ig), and GPI membrane anchor, (semaphorin) 7A): is active in, IDA (part of dorsal plus ventral thalamus) PMID:25201975; IMP (part of dorsal plus ventral thalamus) PMID:25201975
- Kif2a (kinesin family member 2A): is active in, IDA (part of cerebral cortex) PMID:36733270; IDA (part of hippocampal formation) PMID:36733270; IMP (part of cerebral cortex) PMID:36733270; IMP (part of hippocampal formation) PMID:36733270

Genes annotated directly: is active in, ISO (49):
- Drd4 (dopamine receptor D4)
- Magi2 (membrane associated guanylate kinase, WW and PDZ domain containing 2)
- Git1 (GIT ArfGAP 1)
- Atp2b1 (ATPase, Ca++ transporting, plasma membrane 1)
- Nlgn3 (neuroligin 3)
- Bcan (brevican)
- Cadm2 (cell adhesion molecule 2)
- Hap1 (huntingtin-associated protein 1)
- Dcx (doublecortin)
- Arhgef7 (Rho guanine nucleotide exchange factor)
- Wnk1 (WNK lysine deficient protein kinase 1)
- Rps27 (ribosomal protein S27)
- Snap23 (synaptosomal-associated protein 23)
- C1qbp (complement component 1, q subcomponent binding protein)
- Kcnc2 (potassium voltage gated channel, Shaw-related subfamily, member 2)
- Apbb1ip (amyloid beta precursor protein binding family B member 1 interacting protein)
- Cdh13 (cadherin 13)
- Gabra6 (gamma-aminobutyric acid type A receptor subunit alpha 6)
- Enah (ENAH actin regulator)
- Nrg2 (neuregulin 2)
- Atp2b3 (ATPase, Ca++ transporting, plasma membrane 3)
- Eef1a2 (eukaryotic translation elongation factor 1 alpha 2)
- Rps6 (ribosomal protein S6)
- Phb2 (prohibitin 2)
- Ogt (O-linked N-acetylglucosamine (GlcNAc) transferase (UDP-N-acetylglucosamine:polypeptide-N-acetylglucosaminyl transferase))
- Nlgn4l (neuroligin 4-like)
- Rac1 (Rac family small GTPase 1)
- Nsf (N-ethylmaleimide sensitive fusion protein)
- Drd3 (dopamine receptor D3)
- Itpr1 (inositol 1,4,5-trisphosphate receptor 1)
- Septin11 (septin 11)
- Gabre (gamma-aminobutyric acid (GABA) A receptor, subunit epsilon)
- Grm8 (glutamate receptor, metabotropic 8)
- Gad2 (glutamic acid decarboxylase 2)
- Clptm1 (cleft lip and palate associated transmembrane protein 1)
- Nptn (neuroplastin)
- Gabbr2 (gamma-aminobutyric acid type B receptor subunit 2)
- Ctsd (cathepsin D)
- Clcn3 (chloride channel, voltage-sensitive 3)
- Htr1a (5-hydroxytryptamine (serotonin) receptor 1A)
- Adra1a (adrenergic receptor, alpha 1a)
- Cntnap2 (contactin associated protein-like 2)
- Clstn1 (calsyntenin 1)
- Grm7 (glutamate receptor, metabotropic 7)
- Eef1a1 (eukaryotic translation elongation factor 1 alpha 1)
- Rnf34 (ring finger protein 34)
- Cacna1e (calcium channel, voltage-dependent, R type, alpha 1E subunit)
- Cadm3 (cell adhesion molecule 3)
- Cck (cholecystokinin)

Genes annotated directly: is active in, ISO; IEA (19):
- Gabra5 (gamma-aminobutyric acid type A receptor subunit alpha 5)
- Adra2a (adrenergic receptor, alpha 2a)
- Gap43 (growth associated protein 43)
- Atp2b2 (ATPase, Ca++ transporting, plasma membrane 2)
- Mdga1 (MAM domain containing glycosylphosphatidylinositol anchor 1)
- Gabra4 (gamma-aminobutyric acid type A receptor subunit alpha 4)
- Slc32a1 (solute carrier family 32 (GABA vesicular transporter), member 1)
- Nbea (neurobeachin)
- Sh3kbp1 (SH3-domain kinase binding protein 1)
- Shroom4 (shroom family member 4)
- Arfgef2 (ARF guanine nucleotide exchange factor 2)
- Cdh10 (cadherin 10)
- Slc6a17 (solute carrier family 6 (neurotransmitter transporter), member 17)
- Lpar1 (lysophosphatidic acid receptor 1)
- Zdhhc5 (zinc finger, DHHC domain containing 5)
- Strn4 (striatin, calmodulin binding protein 4)
- Slc6a11 (solute carrier family 6 (neurotransmitter transporter, GABA), member 11)
- Flot1 (flotillin 1)
- Phb1 (prohibitin 1)

Genes annotated directly: is active in, IBA (5):
- Gabrp (gamma-aminobutyric acid type A receptor subunit pi)
- Gabrq (gamma-aminobutyric acid type A receptor subunit theta)
- Nxph2 (neurexophilin 2)
- Nxph3 (neurexophilin 3)
- Pclo (piccolo (presynaptic cytomatrix protein))

Genes annotated directly: is active in, IEA; ISO (4):
Disc1, Lrrtm1, Lrrtm2, Slitrk2

Complexes and other annotated entities (1):
- NLGN1(-SSA-SSB) - NRXN1-beta(-SS4) complex: located in, NAS PMID:16846852
